Organism: Mus musculus
Source: miEAA, miRWalk Pathways mature

microRNAs (2):
mmu-miR-340-5p mmu-miR-362-5p

microRNA set: WP543 Synthesis and Degradation of Ketone Bodies
